Organism: Homo sapiens
Source: ChEA3, Enrichr query co-occurrence library
Content: the 300 genes that most often appear with the factor in gene lists submitted for enrichment analysis

Co-occurring genes (296):
ZIC2, FOS, NCOA3, EGR1, ONECUT2, EN1, GBX2, ZIC1, EBF3, BHLHE40, POU3F3, INSM1, PITX2, LHX1, MSX1, SLC6A2, IRX3, LHX2, TFAP2A, PXDN, SOX11, POU4F1, FZD9, DLEC1, SOX2,
LPAR1, SOX9, PAX6, EGR2, CADPS2, NPPC, CACNA1A, AURKB, FOXC1, SALL1, POU3F2, KLF4, NR2F2, FOXB1, LMX1B, GATA3, SOX1, HOOK2, OTX2, EOMES, ATF3, DLX2, CBLN1, CELSR1, BDNF,
IRX2, PROX1, FOXD1, DLX1, UNCX, MRTFA, OSER1, NRN1, LGALSL, TINAGL1, NPTX1, NR4A2, ELAVL2, ID4, IRX5, CDKN1A, NEUROD1, TWIST1, SOX8, PTP4A3, EGR3, NEFL, ZIC5, GDF15, INHBB,
CXXC1, NTN1, CXCR4, NR2F1, CCND2, MEIS1, PAX3, POU3F1, SHOX2, IGFBP3, FOXF2, CNPY1, LHFPL3, SOX17, GAD1, BARHL2, FGFR1, TFAP2B, CCN2, PAX5, IGF2, COL2A1, CCN1, OTX1, MNX1,
EBF1, MAFB, CCND1, HOOK1, FOXD3, SP8, PAX2, CYP26B1, MYC, JUN, HOXA5, TBX1, NEUROG2, CBX4, ZFHX4, PAX7, BCL11A, EMX2, FOXA1, EBF2, LEF1, VSIG2, SATB2, FOXA2, ONECUT1,
HOXC8, TBX2, LHX5, ZIC4, NOL3, FANCA, NFIA, NPTX2, NFIX, WNT5A, PCDH8, MSX2, GATA4, FOXG1, TBX15, NR4A3, DDIT4, SIM2, NGFR, PITX1, TFAP2C, PLPPR3, DLX6, STC2, FOXQ1,
IRX1, HHAT, DPP6, SIX1, ADGRB1, NFIB, TBX3, DUSP6, IGFBP2, CEBPA, PCDHB16, CHD6, DMRTA2, FST, ID2, PMAIP1, SOX4, EPHA4, HOXD9, VGF, ETV1, ZFHX3, MYB, HOXB9, FEZF2,
IGFBP5, MEIS2, NR2E1, CAMK2N1, DLX5, NR5A1, BHLHE22, DUSP5, WNT4, MOCOS, HOXA10, BCL11B, CYP1B1, BMP2, HOXD13, GATA6, LOXL2, THBS1, PMEPA1, HEY1, GATD3, PDPK1, ESRRG, CXCL10, ANK1,
ADCY1, BTG2, MN1, EFNB2, HMGA2, NPAS3, OLIG2, NR5A2, TAC1, DUSP4, RELN, RORA, EVX1, FGF9, UNC5B, HOXC10, ADAMTS1, WNT7B, WT1, SOX18, MELTF, KIT, GATA2, PKN1, ALDH1A3,
SALL3, NR4A1, SERPINB8, BMP7, GRIK3, SEMA6A, NELL2, OLFM1, FZD10, MLF2, ADM, SGK1, TBX4, LRIG1, CA2, HEY2, POLR2D, SNAI2, NRG1, NMNAT2, ID1, ETV4, HOXC6, RGS16, CUX2,
LIN28B, PCDH17, EFNA2, DPYSL2, VEGFA, DDR2, FOSL2, LHX9, HSPB1, FOXC2, NTRK2, NEFM, SOX21, SLC7A5, CALB2, NEFH, ZFP36L1, SHH, AKAP12, DSP, KLF6, SMAD7, HS3ST1, FOSB, ALDH1A2,
LAMA1, DUSP12, LPL, CADM1, SLC6A3, TXNIP, ZIC3, BMP4, CRMP1, PAX9, PRPH, CD44, JAG1, FLT1, BARX1, PDE10A, HOXD10, HOXB2, CASZ1, HOXA3, SHISA2

Transcription factor: EN2 (engrailed homeobox 2)
